Organism: Homo sapiens
Source: Enrichr library Rummagene transcription factors
Set type: gene sets mined from supplementary tables of open-access papers
Resource: https://rummagene.com/

Genes (869):
KCNH2, TMEM51, MYBPC2, MUC2, EFNA5, ATP8A2, HAND2, STRA6, ZMAT4, KLF5, UCHL1, CCDC160, GZMK, MUC6, AMPD1, DSCAML1, OXTR, AVPR1B, CDX2, VWA2, NLRP2, NTF4, CLEC6A, TMEM200C, MAPK15,
SEMA6A, CEACAM5, KLK10, CXCL3, ZBP1, TFAP2A, CFTR, IGSF11, FAM90A20, CLDN8, KRTAP1-4, GAL3ST1, APLP1, SIGLEC11, TMC4, ARL14, TREM1, GTSF1L, CLCNKA, FAM90A16, CEACAM7, CYP26B1, SEMA3C, NRSN1, GGT1,
MBOAT2, TMEM72, CD207, SLC13A1, NPNT, CTXN1, PCYT1B, CILP2, HOXD11, CXCL14, HAS1, KRT14, MDFI, ESRP1, AIM2, OVOL2, HUNK, DMRT2, OR2H2, ATP12A, PLAC1, GRM1, LGALS9C, TLR8, SCTR,
KISS1R, LAMC2, PCDHB13, CAPN6, CALHM3, FRMD5, ELF4, SLC7A4, ART3, GAD2, CA9, ARSI, TGM5, L1CAM, COL9A2, SLITRK4, SERPINB2, UCP1, KCNV1, FCRLA, GPR87, SRPX, PTGS2, BEND4, GJB3,
FLNC, MSLN, PGLYRP4, CD3G, LINGO2, HMX2, SERPINB4, RYR2, LRRIQ1, SLC5A1, GGT6, WNK2, ANXA3, UGT1A7, ZPLD1, MS4A15, CHRM1, DLX6, CDH17, KIF3C, KRT13, LTB, GGTLC3, PLA2G4F, GGTLC1,
RBPJL, NMU, CASP4, IFNG, ARMC3, COMP, SFRP1, PCDHB6, SOX21, CHRNA6, EPS8L1, FGF20, CRHR1, GLI2, ATP6V0A4, WFDC10A, FGFBP1, FPR1, MACC1, SPHK1, STK32A, SCEL, SYNGR3, CALB1, KLRC1,
LEFTY2, SPDEF, ADAMTS16, WFDC10B, DRP2, ZNF280B, SLC9A4, PPP2R2C, LMX1B, PRSS16, INSL3, SEL1L3, TACSTD2, FAT3, KLC3, GRHL2, COL11A1, HOXB8, TRAT1, ADARB2, KSR2, SERPINB5, ST6GALNAC5, BANK1, KRT16,
CCNJL, CASP5, CD70, SORCS1, MYH7, FAM90A9, SLC6A14, PSAPL1, JSRP1, CHRM2, SLC6A19, AQP1, TNFAIP6, SGPP2, ICOS, PKIA, SLN, SLIT1, ERP27, MAB21L2, CLEC1B, CLCA4, B3GALT5, TBX5, CPA2,
ALOX5, ZNF536, TTYH1, MUC1, TH, CLEC5A, CLSTN2, ST6GALNAC1, FOXN1, ADAP1, TRIM63, NCEH1, QSOX1, CXCL6, LHFPL3, MLLT3, CALML5, HAPLN1, CPZ, KLK7, MPP2, PNOC, CXCL2, SUSD5, LPAR2,
FGF5, FAM90A15, ENTHD1, PI16, KRTAP1-5, MUSK, CCL7, EDN3, TMPRSS7, CLDN18, PRIMA1, CKM, ATP1A3, FAM90A12, ITGA3, NHLH2, CEACAM6, VGLL1, ANKRD1, IL2RG, SPRR1A, BMP5, GJA3, DMBX1, FAM90A8,
PITX1, MLF1, KCTD8, ERBB4, AREG, KLK11, SNAP91, MMP1, FHDC1, RORB, NUDT10, FAM90A5, GATA3, ADAM18, WIF1, OLFM4, CALCR, ASTL, GLIS1, LGALS9, TYRP1, ITGB6, EPCAM, PDGFD, FMN1,
P2RY10, FAM90A18, FCGR3B, RLN1, FCRL5, HOXD1, LIF, S100B, NXNL2, TMEM130, ZNF488, SYT10, LAMA1, TRPV5, ARNT2, GAS7, FGF23, POU2AF2, HPSE2, FOXI3, CDCP1, NUDT11, ITIH5, DCDC2, KRT7,
KLRC4, OLR1, DZIP1, SACK1B, RNF150, PRKG2, PASD1, RBM11, STMN2, CHGB, HEPACAM2, TUBB3, GRIP1, ALOXE3, SLC12A3, FAM90A14, KLHL30, CRABP2, VANGL2, POU4F1, CYP24A1, RAB19, HOXC11, ADORA2B, PSORS1C2,
CCL26, KEL, BEST3, GUCA2A, CLCNKB, SPTB, CCDC136, FREM1, DSC3, LYPD2, GPR63, MFSD6L, HHIP, EPHA7, SPAG17, SFRP5, SPIB, UCN3, BMP3, GPRC5A, LEMD1, KCNQ2, DZIP1L, TULP1, ULBP2,
ATP13A4, TGFB2, AMTN, PAX3, GAP43, LYPD6, TRH, CARD11, AGR3, KRT4, ANXA8L1, CAPNS2, KCND2, ADAM32, RASSF10, CR1L, SPATS1, CALB2, PSG1, GPR31, ZNF365, VIT, SLC4A3, CTLA4, NALCN,
BTN1A1, LAX1, DDR1, RASSF9, KRTAP1-1, PTPN13, SYT16, GALNT3, NCCRP1, FAM90A22, NPTX1, SATL1, EN2, GALNT5, TMEM132A, GGT2P, HCRTR2, COL11A2, COL10A1, FAM90A27P, TPBG, IL13RA2, TMEM132C, IGLL1, RAET1L,
KLK13, TTC24, SACK1E, PLCD3, FAM90A26, SLC28A3, GDF2, CCK, S100A2, SYT13, PKP1, SBSN, PRSS3P2, SIX3, FBN2, ITPR3, FAM90A24, FAM90A19, PSG3, HPCAL4, ANXA8, CST6, VAX1, MS4A1, SERPINB3,
TMPRSS4, TMEM163, IGFL3, AMPH, ST6GAL2, MST1R, IL22RA2, GGTLC2, MAGEE2, KLHDC8A, GPR84, PRSS1, KRTAP4-1, KRT15, RAET1G, SACK1F, NPAS3, FAM81B, SNAP25, UBASH3B, ANO9, PROM2, CLDN6, FZD2, XKR5,
CRTAM, EGLN3, FAM90A2P, ATP2C2, KCNJ16, LINC02210-CRHR1, UGT1A8, KCNG1, CLEC4D, CCL2, TFF1, SDR16C5, SCRN1, SLC26A9, SPINK13, CD177, FHOD3, PCDHA3, PRSS21, CD19, TCL1A, KCNA3, HCN4, VEPH1, PKP3,
FOXF2, TMPRSS13, GFPT2, EPHA6, SLC1A5, POF1B, UNC13A, NEFL, EN1, SIRPG, ISL1, PAX9, PCDHB8, CR2, ALOX5AP, CXCL5, ENTPD3, SLC34A2, SLC35F2, BCL11A, C2CD4C, PCDHA2, PRSS2, RLN2, CXCR5,
RAB36, PRSS22, CACNG6, TNFRSF13B, P2RY12, FIBCD1, GJB4, TNF, EVPL, CLIC6, KCNJ13, SLC2A1, UGT1A10, RCOR2, MORN5, CHIT1, KLK1, PTHLH, TEX15, STAB2, FAM90A17, WNT9A, PRTN3, SFRP2, DUOXA1,
PGLYRP3, IRX2, DPYSL5, MMP10, ADORA1, PCSK2, CHRNA7, DNER, UBE2U, ZNF506, CHRNA1, LY6D, VTCN1, PSG6, MBOAT4, LGALS9B, MMP7, DLX5, HS6ST2, PDPN, SLC9A2, TNNT1, LRRC49, FXYD2, POU2AF1,
SEMA3E, NFE2L3, SHISA9, CLDN10, NRXN1, BNC1, ZNF735, ULBP3, VWC2, DSG3, NTRK2, FLRT2, PIWIL4, MYO3A, FOXJ1, TIGIT, CXCL1, UNC13D, NTNG1, TESC, CD79A, FAM90A10, CLEC4C, TRPC7, SLAMF7,
SP6, AICDA, CYS1, PLEKHB1, LRRC14B, RASAL1, PPP1R1B, TRPV6, KRT5, LYPD6B, CRISP3, TFPI2, SIGLEC10, PCDHGC4, ZP1, SPEG, PDCD1, GPR55, TNFRSF17, NLRP7, NPTX2, PPP1R14D, SPRR1B, GAPT, EPHB6,
PMEPA1, TNC, UGT1A9, ULBP1, RIMKLA, TMEM59L, CLCA2, SSTR5, EPN3, KRT19, DPP10, BICC1, FCGR3A, GLIS3, NTS, MEI1, STAC2, PLD4, LRP8, A4GNT, MARCO, SLC44A4, MSX2, PKNOX2, ACTBL2,
ERN2, AJAP1, GABBR1, TRPA1, DUOX2, PLEKHH2, FXYD3, NLGN1, IL11, UNC13C, PFKP, PPP1R14C, SPINT1, KRTAP1-3, ALX4, GIPR, CHRNA3, PLP1, ZNF679, SCN3B, HS6ST3, FAM90A23, DPEP1, CCDC74B, IL21R,
FCRL3, KRT6C, MAL, KIRREL3, SCIN, CTSE, CCDC8, SLC6A6, PSG8, ITGB8, HNF1B, SIX2, ADAM28, ABCA12, WNT7B, SLFN11, NRK, FGF1, FRAS1, GRIN2A, GALNT14, SPINT2, CEACAM1, LRRN1, SIRPB1,
SCARA5, VWDE, KRT80, TGFA, KRT6B, PADI2, DCAF12L2, GABRP, HOXB13, TMEM125, ELOVL7, CALN1, POM121L2, PHACTR3, COL28A1, EPHB3, FUT4, KLK6, RNF182, ZG16B, IL18, OBP2B, CEACAM21, GCNT3, STK33,
SLC6A15, INSM1, GPR174, FAM90A7, PLAC8, PRSS3, GGT3P, MFAP2, BMPR1B, MYADML2, CDC20B, KRT6A, B4GALNT4, CSDC2, HBQ1, SIGLEC16, LHFPL5, IGFL4, SEZ6L, CRCT1, DMBT1, ITGB4, SLFN13, FZD1, ENO2,
ZNF486, UPK1B, GPR15, CADM3, HS3ST6, KRT83, CDH3, NPPB, LHX1, SLC35F3, HMX3, NELL1, ARHGAP8, UGT8, DUSP4, PPFIA4, COL8A2, INHA, DCAF12L1, RAB25, BHLHE41, IGSF5, RGS13, IL17F, FCRL2,
FANK1, RAET1E, GABRA5, EPYC, GBP5, GLB1L2, UTF1, CD27, IGFL2, PKHD1, FGF10, OBP2A, EVC2, FAM90A13, STYK1, VSIG1, PNMA2, SYT8, KRT2, DUOXA2, GPRIN2, TRIM29, KRT75, CD8A, HOXB9,
KRT17, MYL3, RHOV, CADPS, DLX3, PLA2G2D, SERPINB7, SPATA17, PLXNB3, MCOLN2, CRISP2, TMEM61, HMGA2, LHX8, NKX2-5, DES, KCNK2, GABRB3, LRRC15, PSG9, HYAL4, PROM1, CCDC74A, CAV3, CDK5R2,
PLA2G4D, PIP, PITPNM3, CD164L2, ARHGEF38, NXPH4, KCNS1, KRT40, CNTNAP5, CALHM1, CBLN2, KCNQ5, CHST4, KLK5, DMRT1, B3GALT2, SFTA2, CTNND2, NMNAT2, DLGAP1, MNX1, ALDH3B2, EPHA5, CPA4, BMP7,
SLC4A11, RGS4, FOLR1, NRG3, ZNF722, SP8, SLITRK6, CPA5, TDRD5, PSG7, FAM90A1, CR1, SOX2, NDP, CFAP107, ENTREP2, IL20RA, IGLL5, XKR4, SAMD11, PFKFB3, WNT10A, MMP12, GRID2IP, DTHD1,
CHRFAM7A, BTLA, ADRA2A, FOXD1, RHAG, NKX2-8, B3GNT8, FA2H, OR13A1, TFF2, CDH6, PSG4, ADAMDEC1, AGR2, KCNH3, GAST, ACTC1, RTL1, GRM3

Gene list: PMC10170086-41598 2023 34519 MOESM6 ESM.xlsx-Sheet3-The Overlapping Genes Between Significantly Co-Expressed Genes And Significantly Differentially Expressed Genes Of BARX2 In LIHC BARX2
Study: PMC10170086
